# ZNF462 (zinc finger protein 462)

Organism: Homo sapiens
Source: ChEA3, Enrichr query co-occurrence library
Content: the 300 genes that most often appear with the factor in gene lists submitted for enrichment analysis

Co-occurring genes (298):
PXDN, NFIB, NCOA3, AUTS2, ANK3, CHD6, NAV2, LRIG1, NFIA, ZFHX3, DPYSL3, MAP1B, VCAN, BHLHE40, AURKB, PBX1, DDR2, DST, DPYSL2, FAT1, NAV1, HOOK1, MYO10, EGR1, CADM1,
TNS3, NELL2, TCF7L2, HOOK2, ARID5B, TRPS1, EPHA4, CELSR1, IGFBP5, FGFR1, ROBO1, HHAT, AHNAK, FLNB, PRKCSH, SYNE2, DLEC1, NBEA, FZD9, KIAA1217, THBS1, SOX4, ADGRL2, TEAD1, EFNB2,
LIMCH1, IGF1R, CDH2, NRP1, TRIO, ABLIM1, TRIM2, SERPINB8, CCND1, TNIK, FN1, MACF1, SORL1, UTRN, SRGAP1, METAP2, PTP4A3, NEDD4L, PLXNA2, AKAP12, FRMD4A, SETBP1, STOX2, CHD7, ZFP36L1,
ZEB2, ZMYND8, LPAR1, ENC1, CRIM1, ZBTB20, MEIS2, IRS2, SORBS2, IRS1, SEMA6A, VIM, JAG1, RUNX1T1, CCND2, FAT4, ETS1, PCDH7, CALD1, MYO1B, MARCKS, MRTFA, GJA1, PTPN14, TNC,
LMO7, LPP, PCDHB16, DUSP6, SERPINE2, NR2F2, BCL11A, KANK1, MYOF, JARID2, ABCA1, PPP1R9A, MAST4, CEMIP2, ZMIZ1, RND3, ITGA6, MKI67, PIK3R1, BASP1, SULF2, CHEK2, CD44, PTPRD, NFIX,
SVIL, ENAH, SEMA6D, PLPP3, KLF4, CNKSR3, PSD3, EGFR, SEMA3C, WWC1, SOX11, SGK1, TNS1, LAMC1, FOXP1, PALLD, KMT2C, CDKN1A, ELOVL6, MYH10, PDE4D, NRIP1, NCOR2, PKN1, SOX9,
JUN, PLK2, GSE1, RAI14, PDE4B, NDRG1, CAV1, EPAS1, CELF2, HIPK2, MTUS1, SASH1, SYNE1, DAPK1, SOX5, ARL4C, SEMA5A, CADPS2, NUAK1, TANC2, EFNA5, TLE4, ITM2C, PRNP, TINAGL1,
CACHD1, NHSL1, LAMB1, ANK2, DOCK4, FGFR2, FLRT2, PLPPR3, TENM4, ITGB8, NCAM1, ATP1B1, RORA, TNRC6B, TGFB2, ALCAM, PTPRG, CACNA1A, PTPN13, ADAMTS1, MLF2, KIF5C, FRAS1, PLOD2, PHLDA1,
VLDLR, PMEPA1, C1D, TACC2, SPARC, TANC1, WDFY3, FBN1, PDGFC, PTPRF, ARID1A, SLC4A4, TIMP3, SOCS2, FBXO32, TRAF3, TGFBR3, GLI3, TRIB2, SATB1, PLXNA4, SAMD4A, FNDC3B, MET, SIPA1L2,
TPM1, UNC5B, FOS, SHROOM3, CHD9, PITRM1, NAV3, SYNPO, HIVEP2, FZD7, TSPAN5, MYC, CDK6, POLR1G, DUSP4, CTDSP2, CXCL12, RFX3, ID3, MAML2, PRKCA, SLC38A1, COL5A1, MSI2, PTCH1,
TSC22D1, EXT1, IGFBP3, APP, KCNMA1, KHDRBS3, CCN2, SESN3, FRY, LGALS12, DDIT4, KIF21A, RBFOX2, DUSP12, NES, TXNIP, BPTF, ETV1, SPTBN1, LIFR, PFKFB3, ANTXR1, COL4A2, PDZD2, DTNA,
KIF26B, HSPG2, MCC, VAV3, FSCN1, FOSL2, ATP2B4, RERE, GLI2, RNF150, RBMS3, SMAD3, TNFRSF21, GRB10, EMP1, MTSS1, PHLDB2, DCLK1, TTC28, TLE3, KLF6, CBLB, ETV5
